Set: TRIACYLGLYCERIDE LEVELS
Species: Homo sapiens
Database: Enrichr library GWAS Catalog 2025
Set type: genes mapped to variants associated with a trait
Resource: https://www.ebi.ac.uk/gwas

Genes (9):
- ABLIM2 (actin binding LIM protein family member 2)
- APOA5 (apolipoprotein A5)
- CD33 (CD33 molecule)
- FADS2 (fatty acid desaturase 2)
- KAZN (kazrin, periplakin interacting protein)
- LPL (lipoprotein lipase)
- PDHA2 (pyruvate dehydrogenase E1 subunit alpha 2)
- PTPRN2 (protein tyrosine phosphatase receptor type N2)
- VWA3B (von Willebrand factor A domain containing 3B)
